# chronic rhinosinusitis with nasal polyps

Organism: Mus musculus
Source: Rat Genome Database disease ontology annotations
Evidence codes: IEP expression pattern; ISO sequence orthology

This is a type of chronic rhinosinusitis that is characterized by the presence of nasal polyps.

Genes annotated directly (22):
- Alox5 (arachidonate 5-lipoxygenase): treatment, IEP PMID:23751068
- Cyp24a1 (cytochrome P450, family 24, subfamily a, polypeptide 1): ISO PMID:27618536
- Glcci1 (glucocorticoid induced transcript 1): treatment, ISO PMID:30256538
- Il17a (interleukin 17A): ISO PMID:29311948
- Il17f (interleukin 17F): ISO PMID:29311948
- Il21 (interleukin 21): ISO PMID:29311948
- Il22 (interleukin 22): ISO PMID:29311948
- Il22b (interleukin 22B): ISO PMID:29311948
- Il4 (interleukin 4): treatment, IEP PMID:23751068
- Il5 (interleukin 5): treatment, IEP PMID:23751068
- Ltc4s (leukotriene C4 synthase): treatment, IEP PMID:23751068
- Oxr1 (oxidation resistance 1): ISO PMID:23136082
- Prdx6 (peroxiredoxin 6): ISO PMID:23136082
- Prnp (prion protein): ISO PMID:23136082
- Ptgds (prostaglandin D2 synthase (brain)): treatment, IEP PMID:23751068
- Ptgs2 (prostaglandin-endoperoxide synthase 2): treatment, IEP PMID:23751068
- Spink5 (serine peptidase inhibitor, Kazal type 5): ISO PMID:18588753; ISO PMID:22570283
- Tlr5 (toll-like receptor 5): ISO PMID:26518209
- Tlr6 (toll-like receptor 6): ISO PMID:26518209
- Tlr7 (toll-like receptor 7): ISO PMID:26518209
- Tlr8 (toll-like receptor 8): ISO PMID:26518209
- Tlr9 (toll-like receptor 9): ISO PMID:26518209

Identifier: DOID:9007575
Synonyms: CRSwNP
Parent terms: is a Chronic Rhinosinusitis
